# methylosome

Organism: Danio rerio
Source: Gene Ontology annotations
Aspect: cellular component
Evidence codes: ISS sequence or structural similarity

A large (20 S) protein complex that possesses protein arginine methyltransferase activity and modifies specific arginines to dimethylarginines in the arginine- and glycine-rich domains of several spliceosomal Sm proteins, thereby targeting these proteins to the survival of motor neurons (SMN) complex for assembly into small nuclear ribonucleoprotein (snRNP) core particles. Proteins found in the methylosome include the methyltransferase JBP1 (PRMT5), pICln (CLNS1A), MEP50 (WDR77), and unmethylated forms of SM proteins that have RG domains.

Genes annotated directly (1):
- snrpe (small nuclear ribonucleoprotein polypeptide E): part of, ISS

Identifier: GO:0034709
Synonyms: 20S methylosome; 20S methyltransferase complex
Parent terms: is a methyltransferase complex; part of cytoplasm
